Phenotype: decreased protein level during mitotic G1 phase
Species: Schizosaccharomyces pombe
Database: PomBase single-locus phenotype annotations
Description: A cell phenotype observed in the vegetative growth phase of the life cycle in which the amount of protein measured in a cell during G1 phase of the mitotic cell cycle is lower than normal. Total protein or a specific protein may be affected.
Identifier: FYPO:0005933
Synonyms: decreased protein level during G1 phase of mitotic cell cycle; decreased protein level during mitotic G1 phase during vegetative growth; reduced protein level during mitotic G1 phase
Parent terms: is a decreased protein level during vegetative growth

Genes whose perturbation gives this phenotype (1):
- cdc10 (DNA-binding transcription factor, MBF transcription factor complex subunit Cdc10): cdc10-V50 (amino_acid_mutation, Not assayed or wild type, microscopy) PMID:19487461; cdc10-129 (amino_acid_mutation, Not assayed or wild type, Western blot assay) PMID:8521500; cdc10-129 (amino_acid_mutation, Not assayed or wild type, Western blot assay) PMID:7796804
